# PANC0327-pancreas

Organism: Homo sapiens
Source: Enrichr library Achilles fitness
Set type: genes whose shRNA knockdown changes the fitness of a cancer cell line more than in other lines
Resource: http://www.broadinstitute.org/achilles

Fitness increased (77):
ANAPC2 ANGPT2 ARHGAP24 ATCAY AXL BAG6 BRCC3 CASP5 CIAO1 CLNK DDHD2 DDX41 ELAVL1 EPB41 EPCAM FGG FOXK2 GAL GALNT6 GALNTL5 GATM GIMAP4 GJA1 GPR143 HIBADH
HS3ST3B1 HUWE1 IFNA4 IL16 KHDRBS1 KRT4 LEO1 LOC100506859 LOC389906 LOC729162 MAN2B2 MAP3K11 MAP6 MTRR NDUFA8 NES NFATC3 NOTCH3 NRIP3 OR1N2 PAWR PCDHB4 PCDHGA5 PPM1D RAB23
RALBP1 RANBP1 RAP2C RGS1 RNF138 RNF144A RNF19B ROCK2 RPP25 RRAGA SEC24D SGCB SKA2 SLC25A23 SRSF8 SULT1C4 SYT10 TAF4 TCF3 UBE2R2 UBE3A UBE4B ZNF141 ZNF195 ZNF345
ZNF496 ZNRF2

Fitness decreased (103):
ACTR2, ADSL, AGO2, ANKRD29, AP2S1, API5, APLP1, ARPC4, ARPC4-TTLL3, ATP13A2, ATP5MC3, ATP6V1B2, BCL2L1, CASP8AP2, CCND3, CCNT2, CDK9, CXCL11, CYB561, DARS1, DDX19B, DEFB1, DHPS, DHX37, DLX1,
DPP7, EIF2S2, EIF4A3, EIF5A, EIF5AL1, ELL, EPRS1, FGF3, FPGT, GABRA3, GAK, GRHL2, GTPBP4, HPR, HSPD1, IL31RA, JUNB, KLF5, KRR1, LARS1, LOC390877, LSM3, MAN1A1, MAPK1, MCTS1,
MED14, MED16, METAP2, MYBBP1A, MYL12A, MYL12B, NEK1, NSMCE1, NUMA1, NUP205, NUP214, NUP98, NUTF2, OGDH, PAFAH1B1, PCDHA11, PEBP4, PLCB3, POP5, PPP1R12A, PPP1R8, PRKCI, PSMA4, PSMA7, PSMB1,
PSMC4, RAN, RASL10A, RBM19, RBMX, RBMXL1, RPP21, RPS25, SCAP, SEC13, SERPINA4, SLC25A12, SMC1A, SMU1, SNRPF, SOS1, SOX4, SRSF7, STAT5A, TFRC, TMED2, TOPBP1, TRIM39-RPP21, UFC1, URI1,
VPS28, WNK1, ZNF211
